Hoxha-Aliu syndrome
Rattus norvegicus, Rat Genome Database disease ontology annotations

This disease is characterized by mildly impaired intellectual development and digital anomalies of the hands and feet.

Identifier: DOID:9002288
Synonyms: HXAL
Parent terms: is a intellectual disability; is a Multiple Abnormalities
Evidence codes: ISO sequence orthology

Genes annotated directly (1):
- Eri1 (exoribonuclease 1): ISO from OMIM; ISO from ClinVar PMID:25741868
